Organism: Homo sapiens
Source: DGIdb

Targets (5):
- DGAT2 (diacylglycerol O-acyltransferase 2): TTD
- HCAR2 (hydroxycarboxylic acid receptor 2): TTD, TdgClinicalTrial
- HCAR3 (hydroxycarboxylic acid receptor 3): TTD, TdgClinicalTrial
- NNMT (nicotinamide N-methyltransferase): TdgClinicalTrial
- QPRT (quinolinate phosphoribosyltransferase): TdgClinicalTrial

Compound: ARI-3037MO
